Immune cell, Kidney, Kidney cancer
Homo sapiens, CellMarker 2.0

Cell Ontology: CL:0000738
Papers: scCancer: a package for automated processing of single-cell RNA-seq data in cancer. Briefings in bioinformatics 2021 (PMID 34020534)
Tissue: Kidney
Condition: Kidney cancer

Marker genes (2):
- PTPRC (protein tyrosine phosphatase receptor type C): review (PMID 34020534)
- NKG7 (natural killer cell granule protein 7): review (PMID 34020534)
